SCGB3A1 (Homo sapiens): relations recorded in curated interaction databases

SCGB3A1 interacts with AURKA (IntAct/BioGRID) [PMID 25640309]; BAG4 (IntAct/BioGRID) [PMID 25640309]; COL14A1 (BioGRID) [PMID 33961781]; ERMP1 (BioGRID) [PMID 33961781]; FBXW7 (IntAct/BioGRID) [PMID 25640309]; FGFR4 (IntAct/BioGRID) [PMID 25640309]; MARCO (BioGRID/HPRD) [PMID 12847263]; NOTCH3 (BioGRID) [PMID 25356737]; RHBDD2 (IntAct/BioGRID) [PMID 32296183]; SCCPDH (BioGRID) [PMID 33961781]; STEAP3 (BioGRID) [PMID 33961781]; TGFB1 (IntAct/BioGRID) [PMID 25640309]; TSG101 (IntAct/BioGRID) [PMID 25640309]; XRCC3 (IntAct/BioGRID) [PMID 25640309].